Structure: ABplppaapp
Species: Caenorhabditis elegans
Database: Alliance of Genome Resources curated wild-type expression
Description: embryonic cell
Identifier: WBbt:0006673
Parent terms: is a embryonic cell

Genes expressed here (3):
- egl-18 (Putative transcription factor egl-18): (Nematoda Life Stage, in situ reporter) PMID:11532911
- elt-6 (Transcription factor elt-6): (Nematoda Life Stage, in situ reporter) PMID:11532911
- ten-1 (EGF-like domain-containing protein;Teneurin-1;Tox-GHH domain-containing protein): (Nematoda Life Stage, in situ reporter) PMID:15936327
